Organism: Homo sapiens
Source: Harmonizome dataset GO Biological Process Annotations 2015
Set type: biological process

Genes (119):
- ACSL6 (acyl-CoA synthetase long chain family member 6)
- ALK (ALK receptor tyrosine kinase)
- ARL3 (ARF like GTPase 3)
- ASCL1 (achaete-scute family bHLH transcription factor 1)
- ATAT1 (alpha tubulin acetyltransferase 1)
- ATF5 (activating transcription factor 5)
- ATG7 (autophagy related 7)
- ATP7A (ATPase copper transporting alpha)
- ATP8A2 (ATPase phospholipid transporting 8A2)
- ATP8B1 (ATPase phospholipid transporting 8B1)
- BBS4 (Bardet-Biedl syndrome 4)
- BECN1 (beclin 1)
- BTG2 (BTG anti-proliferation factor 2)
- CABP4 (calcium binding protein 4)
- CCDC66 (coiled-coil domain containing 66)
- CDK5 (cyclin dependent kinase 5)
- CEP290 (centrosomal protein 290)
- CNGA3 (cyclic nucleotide gated channel subunit alpha 3)
- CNTF (ciliary neurotrophic factor)
- CRB1 (crumbs cell polarity complex component 1)
- CTF1 (cardiotrophin 1)
- DGKG (diacylglycerol kinase gamma)
- DICER1 (dicer 1, ribonuclease III)
- EN1 (engrailed homeobox 1)
- EN2 (engrailed homeobox 2)
- EPHA5 (EPH receptor A5)
- ETV1 (ETS variant transcription factor 1)
- FGF8 (fibroblast growth factor 8)
- FGFR1 (fibroblast growth factor receptor 1)
- FGFR2 (fibroblast growth factor receptor 2)
- FIG4 (FIG4 phosphoinositide 5-phosphatase)
- FSCN2 (fascin actin-bundling protein 2, retinal)
- FZD2 (frizzled class receptor 2)
- GABRA5 (gamma-aminobutyric acid type A receptor subunit alpha5)
- GABRB2 (gamma-aminobutyric acid type A receptor subunit beta2)
- GABRB3 (gamma-aminobutyric acid type A receptor subunit beta3)
- GATA2 (GATA binding protein 2)
- GBA2 (glucosylceramidase beta 2)
- GBX2 (gastrulation brain homeobox 2)
- GLI2 (GLI family zinc finger 2)
- GNAQ (G protein subunit alpha q)
- GNAT1 (G protein subunit alpha transducin 1)
- GNAT2 (G protein subunit alpha transducin 2)
- GNGT1 (G protein subunit gamma transducin 1)
- GRXCR1 (glutaredoxin and cysteine rich domain containing 1)
- HAND2 (heart and neural crest derivatives expressed 2)
- HCN1 (hyperpolarization activated cyclic nucleotide gated potassium channel 1)
- HOXD10 (homeobox D10)
- HOXD9 (homeobox D9)
- HPRT1 (hypoxanthine phosphoribosyltransferase 1)
- HS6ST1 (heparan sulfate 6-O-sulfotransferase 1)
- HTRA2 (HtrA serine peptidase 2)
- HTT (huntingtin)
- IHH (Indian hedgehog signaling molecule)
- INSM1 (INSM transcriptional repressor 1)
- ISL2 (ISL LIM homeobox 2)
- LEP (leptin)
- LHX8 (LIM homeobox 8)
- LIF (LIF interleukin 6 family cytokine)
- LINGO1 (leucine rich repeat and Ig domain containing 1)
- LMX1B (LIM homeobox transcription factor 1 beta)
- LRTOMT (leucine rich transmembrane and O-methyltransferase domain containing)
- MAP2 (microtubule associated protein 2)
- MEF2C (myocyte enhancer factor 2C)
- MTMR2 (myotubularin related protein 2)
- MYO7A (myosin VIIA)
- NAGLU (N-acetyl-alpha-glucosaminidase)
- NEUROD2 (neuronal differentiation 2)
- NEUROD4 (neuronal differentiation 4)
- NEUROG2 (neurogenin 2)
- NPY (neuropeptide Y)
- NR2E3 (nuclear receptor subfamily 2 group E member 3)
- NR2F6 (nuclear receptor subfamily 2 group F member 6)
- NRL (neural retina leucine zipper)
- NTRK2 (neurotrophic receptor tyrosine kinase 2)
- OGDH (oxoglutarate dehydrogenase)
- OLFM3 (olfactomedin 3)
- ONECUT2 (one cut homeobox 2)
- PAX6 (paired box 6)
- PBX3 (PBX homeobox 3)
- PDE6C (phosphodiesterase 6C)
- PHOX2B (paired like homeobox 2B)
- PITX3 (paired like homeodomain 3)
- PLXNA3 (plexin A3)
- POU4F1 (POU class 4 homeobox 1)
- PPT1 (palmitoyl-protein thioesterase 1)
- PRDM1 (PR/SET domain 1)
- PRKCI (protein kinase C iota)
- PSEN1 (presenilin 1)
- RAPGEF2 (Rap guanine nucleotide exchange factor 2)
- RDH13 (retinol dehydrogenase 13)
- ROBO2 (roundabout guidance receptor 2)
- RP1 (RP1 axonemal microtubule associated)
- RPGR (retinitis pigmentosa GTPase regulator)
- RPGRIP1 (RPGR interacting protein 1)
- RUNX1 (RUNX family transcription factor 1)
- RUNX3 (RUNX family transcription factor 3)
- SALL3 (spalt like transcription factor 3)
- SLC4A7 (solute carrier family 4 member 7)
- SOD2 (superoxide dismutase 2)
- SOX1 (SRY-box transcription factor 1)
- SOX3 (SRY-box transcription factor 3)
- SRF (serum response factor)
- TENM4 (teneurin transmembrane protein 4)
- TFAP2A (transcription factor AP-2 alpha)
- TGFB2 (transforming growth factor beta 2)
- TH (tyrosine hydroxylase)
- THY1 (Thy-1 cell surface antigen)
- TMC1 (transmembrane channel like 1)
- TOPORS (TOP1 binding arginine/serine rich protein, E3 ubiquitin ligase)
- TP73 (tumor protein p73)
- TRPM1 (transient receptor potential cation channel subfamily M member 1)
- TULP1 (TUB like protein 1)
- UQCRQ (ubiquinol-cytochrome c reductase complex III subunit VII)
- VEGFA (vascular endothelial growth factor A)
- WNK1 (WNK lysine deficient protein kinase 1)
- WNT5A (Wnt family member 5A)
- XBP1 (X-box binding protein 1)
- ZBTB18 (zinc finger and BTB domain containing 18)

Gene set: neuron development
The process whose specific outcome is the progression of a neuron over time, from initial commitment of the cell to a specific fate, to the fully functional differentiated cell. (Gene Ontology, GO_0048666)
Link: http://amigo.geneontology.org/amigo/term/GO:0048666
